Organism: Mus musculus
Source: miEAA, miRWalk GO mature

microRNAs (2):
mmu-miR-15a-5p mmu-miR-425-5p

microRNA set: GO0071421 manganese ion transmembrane transport
